Organism: Sus scrofa
Source: Gene Ontology annotations
Aspect: molecular function
Evidence codes: IEA electronic annotation

Genes annotated directly (1):
- MGAT1: enables, IEA

GO term: alpha-1,3-mannosylglycoprotein 2-beta-N-acetylglucosaminyltransferase activity
Catalysis of the reaction: 3-(alpha-D-mannosyl)-beta-D-mannosyl-R + UDP-N-acetyl-alpha-D-glucosamine = 3-(2-[N-acetyl-beta-D-glucosaminyl]-alpha-D-mannosyl)-beta-D-mannosyl-R + H+ + UDP.
Identifier: GO:0003827
Synonyms: alpha-1,3-mannosylglycoprotein beta-1,2-N-acetylglucosaminyltransferase activity
Parent terms: is a acetylglucosaminyltransferase activity; is a catalytic activity, acting on a glycoprotein
